Set: spleen
Organism: Homo sapiens
Source: Harmonizome dataset GeneRIF Biological Term Annotations
Set type: biological term
Association: gene-biological term associations from literature-supported statements describing functions of genes
Measurement: association by literature curation
A highly vascular ductless organ that is located in the left abdominal region near the stomach or intestine of most vertebrates and is concerned with final destruction of red blood cells, filtration and storage of blood, and production of lymphocytes. (BRENDA Tissue and Enzyme Source Ontology, BTO_0001281)

Genes (79):
- ARMC3 (armadillo repeat containing 3)
- BCL2 (BCL2 apoptosis regulator)
- C3 (complement C3)
- CCNT1 (cyclin T1)
- CCR5 (C-C motif chemokine receptor 5)
- CD14 (CD14 molecule)
- CD207 (CD207 molecule)
- CD4 (CD4 molecule)
- CD68 (CD68 molecule)
- CD81 (CD81 molecule)
- CHODL (chondrolectin)
- CMKLR1 (chemerin chemokine-like receptor 1)
- CREM (cAMP responsive element modulator)
- CSF3 (colony stimulating factor 3)
- CSF3R (colony stimulating factor 3 receptor)
- DNAJC3 (DnaJ heat shock protein family (Hsp40) member C3)
- DNTT (DNA nucleotidylexotransferase)
- EIF4B (eukaryotic translation initiation factor 4B)
- EMD (emerin)
- EZR (ezrin)
- FHOD1 (formin homology 2 domain containing 1)
- FLT3LG (fms related receptor tyrosine kinase 3 ligand)
- FOXP3 (forkhead box P3)
- GBA1 (glucosylceramidase beta 1)
- GP1BA (glycoprotein Ib platelet subunit alpha)
- GZMB (granzyme B)
- HAMP (hepcidin antimicrobial peptide)
- HAVCR2 (hepatitis A virus cellular receptor 2)
- HGF (hepatocyte growth factor)
- HMOX1 (heme oxygenase 1)
- IFNA2 (interferon alpha 2)
- IFNB1 (interferon beta 1)
- IGF1 (insulin like growth factor 1)
- IGH (immunoglobulin heavy locus)
- IL10 (interleukin 10)
- IL2 (interleukin 2)
- IL27 (interleukin 27)
- IL5 (interleukin 5)
- IL6 (interleukin 6)
- IRF3 (interferon regulatory factor 3)
- JAK2 (Janus kinase 2)
- KCNH2 (potassium voltage-gated channel subfamily H member 2)
- KIR2DL2 (killer cell immunoglobulin like receptor, two Ig domains and long cytoplasmic tail 2)
- KLC3 (kinesin light chain 3)
- KLF3 (KLF transcription factor 3)
- LINS1 (lines homolog 1)
- MEST (mesoderm specific transcript)
- MPL (MPL proto-oncogene, thrombopoietin receptor)
- MRC1 (mannose receptor C-type 1)
- MYD88 (MYD88 innate immune signal transduction adaptor)
- NOS3 (nitric oxide synthase 3)
- NR5A1 (nuclear receptor subfamily 5 group A member 1)
- P2RX1 (purinergic receptor P2X 1)
- PDCD1 (programmed cell death 1)
- PRNP (prion protein (Kanno blood group))
- PRSS33 (serine protease 33)
- QTMAN (queuosine-tRNA mannosyltransferase)
- RAB43 (RAB43, member RAS oncogene family)
- RAC1 (Rac family small GTPase 1)
- RAC2 (Rac family small GTPase 2)
- REL (REL proto-oncogene, NF-kB subunit)
- RIPK2 (receptor interacting serine/threonine kinase 2)
- RPSA (ribosomal protein SA)
- SIRPA (signal regulatory protein alpha)
- SLC44A2 (solute carrier family 44 member 2 (CTL2 blood group))
- STAB2 (stabilin 2)
- SYK (spleen associated tyrosine kinase)
- TFRC (transferrin receptor)
- TLR1 (toll like receptor 1)
- TLR2 (toll like receptor 2)
- TLR4 (toll like receptor 4)
- TLR9 (toll like receptor 9)
- TLX1 (T cell leukemia homeobox 1)
- TNFSF13B (TNF superfamily member 13b)
- TPSD1 (tryptase delta 1)
- TRAF3 (TNF receptor associated factor 3)
- TTYH2 (tweety family member 2)
- VEGFA (vascular endothelial growth factor A)
- VEGFC (vascular endothelial growth factor C)
